Organism: Homo sapiens
Source: DisGeNET, all sources
Class: Anatomical Abnormality

Score below 0.1, mostly text-mined (10):
CDKN2A, PLXNA2, S100A9, SLC4A4, CDK2AP2, SUB1, RPP14, LAMTOR2, SF3B6, H3P8

Disease: Corneal calcification
UMLS: C0853954
